GO term: cytoplasmic side of Golgi membrane
Species: Drosophila melanogaster
Database: Gene Ontology annotations
Description: The leaflet of the Golgi membrane that faces the cytoplasm, including any protein embedded in, attached to, or peripherally associated with it.
Identifier: GO:0098548
Parent terms: is a cytoplasmic side of membrane; part of Golgi membrane
Aspect: cellular component
Evidence codes: IDA direct assay

Genes annotated directly (1):
- pcs (parcas): is active in, IDA (part of Golgi trans cisterna) PMID:31974113
